Relations of Homo sapiens MSRB2 in curated interaction databases, through Pathway Commons

MSRB2 interacts with ACAA2 (BioGRID) [PMID 31536960]; ACADVL (BioGRID) [PMID 31536960]; ADAM10 (BioGRID) [PMID 22939629]; AK2 (BioGRID) [PMID 31536960]; AK3 (BioGRID) [PMID 31536960]; ALDH4A1 (BioGRID) [PMID 31536960]; ALDH5A1 (BioGRID) [PMID 33961781]; ANXA1 (BioGRID) [PMID 31536960]; APBB2 (IntAct) [PMID 32814053]; APOE (IntAct) [PMID 32814053]; BLTP3B (BioGRID) [PMID 33961781]; C15orf48 (BioGRID) [PMID 31536960]; CAV1 (BioGRID) [PMID 33961781]; CDC42 (BioGRID) [PMID 31536960]; CIT (BioGRID) [PMID 31586073]; COA4 (BioGRID) [PMID 31536960]; COA6 (BioGRID) [PMID 31536960]; COMT (BioGRID) [PMID 31536960]; COX17 (BioGRID) [PMID 31536960]; CYB5R3 (BioGRID) [PMID 31536960]; DBT (BioGRID) [PMID 33961781]; DGLUCY (BioGRID) [PMID 27499296]; DSTN (BioGRID) [PMID 35831314]; ELAVL1 (BioGRID) [PMID 19322201]; ELAVL4 (IntAct) [PMID 32814053].
MSRB2 interacts with FABP3 (BioGRID) [PMID 31536960]; FAHD2A (BioGRID) [PMID 31536960]; GFAP (IntAct) [PMID 32814053]; GNPNAT1 (BioGRID) [PMID 33961781]; HCCS (BioGRID) [PMID 31536960]; HDHD5 (BioGRID) [PMID 27499296]; HMGCL (BioGRID) [PMID 31536960]; HNF4A (BIND) [PMID 14988562]; HTT (IntAct) [PMID 32814053]; INHBA (BioGRID) [PMID 31536960]; ISOC2 (BioGRID) [PMID 31536960]; JPH3 (IntAct) [PMID 32814053]; LACTB2 (BioGRID) [PMID 35831314]; LAMTOR2 (BioGRID) [PMID 31536960]; LGALS3 (BioGRID) [PMID 31536960]; LYPLA1 (BioGRID) [PMID 31536960]; LYPLAL1 (BioGRID) [PMID 31536960]; MAP1LC3A (BioGRID) [PMID 31282614]; MTHFD2 (BioGRID) [PMID 31536960]; NDRG1 (IntAct) [PMID 32814053]; NDUFS6 (BioGRID) [PMID 33961781]; NDUFV2 (IntAct) [PMID 32814053]; NEDD8 (BioGRID) [PMID 22939629]; PAK3 (BioGRID) [PMID 33961781]; PARK7 (BioGRID) [PMID 31536960].
MSRB2 interacts with PCBP3 (BioGRID) [PMID 33961781]; PEBP1 (BioGRID) [PMID 31536960]; PEX26 (IntAct) [PMID 32814053]; PKM (BioGRID) [PMID 31536960]; PPIL1 (BioGRID) [PMID 35831314]; PRKN (BioGRID) [PMID 31282614]; PRNP (IntAct/BioGRID) [PMID 29791485]; PTRHD1 (BioGRID) [PMID 31536960]; RAB7A (BioGRID) [PMID 31536960]; RAC2 (BioGRID) [PMID 35831314]; RAD21 (BioGRID) [PMID 22145905]; SH3BGRL3 (BioGRID) [PMID 31536960]; SNCA (IntAct) [PMID 32814053]; SNX27 (BioGRID) [PMID 34315543]; SUMF2 (BioGRID) [PMID 31536960]; TRAF2 (IntAct/BioGRID) [PMID 32296183]; TRIAP1 (BioGRID) [PMID 31536960]; TST (BioGRID) [PMID 31536960]; TXNDC12 (BioGRID) [PMID 31536960]; ZDHHC17 (IntAct/BioGRID) [PMID 24705354].